Organism: Danio rerio
Source: Gene Ontology annotations
Aspect: biological process
Evidence codes: IMP mutant phenotype

Genes annotated directly (2):
- ush2a (Usher syndrome 2A (autosomal recessive, mild)): acts upstream of or within, IMP PMID:37813209
- optn (optineurin): acts upstream of or within, IMP PMID:25329564

Further genes annotated to more specific terms (63):
- adcy3a (adenylate cyclase 3a)
- adcy5 (adenylate cyclase 5)
- arl6 (ARF like GTPase 6)
- bbip1 (BBSome interacting protein 1)
- bbs2 (Bardet-Biedl syndrome 2)
- bbs4 (Bardet-Biedl syndrome 4)
- bbs5 (Bardet-Biedl syndrome 5)
- bicdl1 (BICD family like cargo adaptor 1)
- bicdl2 (BICD family like cargo adaptor 2)
- bloc1s6 (biogenesis of lysosomal organelles complex 1 subunit 6)
- cadps2 (calcium dependent secretion activator 2)
- cadpsa (calcium dependent secretion activator a)
- cadpsb (calcium dependent secretion activator b)
- cep131 (centrosomal protein 131)
- cfap418 (cilia and flagella associated protein 418)
- dnm1b (dynamin 1b)
- dtnbp1a (dystrobrevin binding protein 1a)
- f8a (coagulation factor VIII associated)
- htt (huntingtin)
- ift122 (intraflagellar transport 122 homolog (Chlamydomonas))
- inpp5b (inositol polyphosphate-5-phosphatase B)
- inpp5e (inositol polyphosphate-5-phosphatase E)
- ippk (inositol-pentakisphosphate 2-kinase)
- kcnj13 (potassium inwardly rectifying channel subfamily J member 13)
- kif16bb (kinesin family member 16Bb)
- kif1ab (kinesin family member 1Ab)
- kif23 (kinesin family member 23)
- kif5aa (kinesin family member 5A, a)
- kif5c (kinesin family member 5C)
- lin7a (lin-7 cell polarity scaffold A)
- mchr2b (melanin concentrating hormone receptor 2b)
- mkks (MKKS centrosomal shuttling protein)
- mlpha (melanophilin a)
- mxa (myxovirus (influenza) resistance A)
- mxb (myxovirus (influenza) resistance B)
- mxc (myxovirus (influenza virus) resistance C)
- mxd (myxovirus (influenza virus) resistance D)
- mxe (myxovirus (influenza virus) resistance E)
- mxf (myxovirus (influenza virus) resistance F)
- mxg (myxovirus (influenza virus) resistance G)
- ndel1a (nudE neurodevelopment protein 1-like 1a)
- ndel1b (nudE neurodevelopment protein 1-like 1b)
- nsfa (N-ethylmaleimide-sensitive factor a)
- ocrl (OCRL inositol polyphosphate-5-phosphatase)
- pdzd11 (PDZ domain containing 11)
- prickle2b (prickle homolog 2b)
- rab11a (RAB11a, member RAS oncogene family)
- rab3ip (RAB3A interacting protein (rabin3))
- si:ch211-235m3.5 (si:ch211-235m3.5)
- smtlb (somatolactin beta)
- snapin (SNAP associated protein)
- stard9 (StAR-related lipid transfer (START) domain containing 9)
- stxbp1a (syntaxin binding protein 1a)
- syn1 (synapsin I)
- syn2a (synapsin IIa)
- syn2b (synapsin IIb)
- synj1 (synaptojanin 1)
- trak1a (trafficking protein, kinesin binding 1a)
- trim46a (tripartite motif containing 46a)
- trim46b (tripartite motif containing 46b)
- ttc8 (tetratricopeptide repeat domain 8)
- vamp7
- zgc:91968 (zgc:91968)

GO term: vesicle localization
Any process in which a vesicle or vesicles are transported to, and/or maintained in, a specific location.
Identifier: GO:0051648
Synonyms: cytoplasmic vesicle localization; establishment and maintenance of vesicle localization; vesicle localisation
Parent terms: is a organelle localization
Child terms with annotated genes: secretory granule localization (5); establishment of vesicle localization (56); pigment granule localization (26); synaptic vesicle localization (20)
